# Senile Tremor

Organism: Homo sapiens
Source: Harmonizome dataset DisGeNET Gene-Phenotype Associations
Set type: phenotype
Association: gene-phenotype associations curated from genetic association studies
Measurement: genetic association by data aggregation from genome-wide association and other genetic association studies

Genes (9):
- ADRB2 (adrenoceptor beta 2)
- ACHE (acetylcholinesterase (Yt blood group))
- ATP7A (ATPase copper transporting alpha)
- CHRM4 (cholinergic receptor muscarinic 4)
- CYP2D6 (cytochrome P450 family 2 subfamily D member 6 (gene/pseudogene))
- ADORA2A (adenosine A2a receptor)
- TRH (thyrotropin releasing hormone)
- SCN8A (sodium voltage-gated channel alpha subunit 8)
- HTR1A (5-hydroxytryptamine receptor 1A)

Link: https://www.disgenet.org/browser/0/1/0/C0149840
